Craniosynostosis
Homo sapiens, Enrichr library Rare Diseases AutoRIF Gene Lists

Set type: genes associated with a disease
Resource: https://amp.pharm.mssm.edu/geneshot/

Genes (108):
ALPL, ALX4, ASXL1, AXIN2, BAD, BAX, BMP2, BMP3, BMP4, BMP7, C2, C3, C5, C6, CAD, CASP3, CBL, CHAT, COL2A1, CTSK, CYP17A1, CYP19A1, CYP21A2, CYP26A1, CYP26B1,
DLX5, EFNA4, EFNB1, ERF, FAS, FBN1, FERD3L, FGF1, FGF10, FGF2, FGF23, FGF3, FGF4, FGF7, FGF8, FGF9, FGFR1, FGFR2, FGFR3, FGFR4, FLNA, GLI1, GLI3, GPC3, HAND2,
HP, IFT122, IFT43, IGF1, IGF1R, IHH, IL11, IL11RA, JAG1, KRAS, KY, MAL, MARS1, MASP1, MSC, MSX1, MSX2, NELL1, NSF, OLAH, PCNA, PELO, POLE, POR, PTCH1,
PTER, RAB23, RBP4, RECQL4, RUNX2, SAG, SHH, SKI, SMAD2, SMAD6, SMO, SOX9, SP7, SPARC, SPP1, SRC, STAT3, TCF12, TGFB1, TGFB2, TGFB3, TGFBR1, TGFBR2, TNF, TRIO,
TWIST1, TWIST2, TYR, WDR19, WDR35, WIF1, WNT1, ZIC1
